Set: Inherited peripheral neuropathy
Species: Homo sapiens
Database: Enrichr library Rare Diseases AutoRIF Gene Lists
Set type: genes associated with a disease
Resource: https://amp.pharm.mssm.edu/geneshot/

Genes (103):
- DGAT2 (diacylglycerol O-acyltransferase 2)
- PTEN (phosphatase and tensin homolog)
- CASP3 (caspase 3)
- SPTLC1 (serine palmitoyltransferase long chain base subunit 1)
- HDAC6 (histone deacetylase 6)
- MTMR2 (myotubularin related protein 2)
- RHO (rhodopsin)
- CCL2 (C-C motif chemokine ligand 2)
- VIP (vasoactive intestinal peptide)
- TRPV4 (transient receptor potential cation channel subfamily V member 4)
- LITAF (lipopolysaccharide induced TNF factor)
- GJB1 (gap junction protein beta 1)
- KIF1A (kinesin family member 1A)
- BCL2 (BCL2 apoptosis regulator)
- CA2 (carbonic anhydrase 2)
- SH3BP4 (SH3 domain binding protein 4)
- BECN1 (beclin 1)
- MPI (mannose phosphate isomerase)
- HINT1 (histidine triad nucleotide binding protein 1)
- MFN1 (mitofusin 1)
- PMP22 (peripheral myelin protein 22)
- SBF2 (SET binding factor 2)
- PIGA (phosphatidylinositol glycan anchor biosynthesis class A)
- GDAP1 (ganglioside induced differentiation associated protein 1)
- LRSAM1 (leucine rich repeat and sterile alpha motif containing 1)
- GAN (gigaxonin)
- HSPB1 (heat shock protein family B (small) member 1)
- MTM1 (myotubularin 1)
- KLHL13 (kelch like family member 13)
- TYR (tyrosinase)
- GNB4 (G protein subunit beta 4)
- TBCK (TBC1 domain containing kinase)
- FES (FES proto-oncogene, tyrosine kinase)
- CFL2 (cofilin 2)
- DYNC1H1 (dynein cytoplasmic 1 heavy chain 1)
- PINK1 (PTEN induced kinase 1)
- PRX (periaxin)
- TG (thyroglobulin)
- MPG (N-methylpurine DNA glycosylase)
- TRPV1 (transient receptor potential cation channel subfamily V member 1)
- PEX19 (peroxisomal biogenesis factor 19)
- PEX12 (peroxisomal biogenesis factor 12)
- CNTNAP1 (contactin associated protein 1)
- YARS1 (tyrosyl-tRNA synthetase 1)
- BAX (BCL2 associated X, apoptosis regulator)
- ABCG1 (ATP binding cassette subfamily G member 1)
- FBLN5 (fibulin 5)
- ITPR3 (inositol 1,4,5-trisphosphate receptor type 3)
- CASP8 (caspase 8)
- MCM3AP (minichromosome maintenance complex component 3 associated protein)
- TYMP (thymidine phosphorylase)
- ACVR1 (activin A receptor type 1)
- LAMA2 (laminin subunit alpha 2)
- MFN2 (mitofusin 2)
- ACTR1A (actin related protein 1A)
- MFF (mitochondrial fission factor)
- RACK1 (receptor for activated C kinase 1)
- AIFM1 (apoptosis inducing factor mitochondria associated 1)
- HK1 (hexokinase 1)
- PRKN (parkin RBR E3 ubiquitin protein ligase)
- TRPA1 (transient receptor potential cation channel subfamily A member 1)
- POLG (DNA polymerase gamma, catalytic subunit)
- SLA (Src like adaptor)
- CIC (capicua transcriptional repressor)
- PRPS1 (phosphoribosyl pyrophosphate synthetase 1)
- ROCK2 (Rho associated coiled-coil containing protein kinase 2)
- SACS (sacsin molecular chaperone)
- DCTN1 (dynactin subunit 1)
- MORC2 (MORC family CW-type zinc finger 2)
- CD68 (CD68 molecule)
- PDK3 (pyruvate dehydrogenase kinase 3)
- C3 (complement C3)
- BOC (BOC cell adhesion associated, oncogene regulated)
- EGR2 (early growth response 2)
- NEFL (neurofilament light chain)
- DHTKD1 (dehydrogenase E1 and transketolase domain containing 1)
- POLE (DNA polymerase epsilon, catalytic subunit)
- DNM1L (dynamin 1L)
- SETX (senataxin)
- FAP (fibroblast activation protein alpha)
- MYBPH (myosin binding protein H)
- LIMK1 (LIM domain kinase 1)
- HARS1 (histidyl-tRNA synthetase 1)
- CNTNAP2 (contactin associated protein 2)
- BNIP3 (BCL2 interacting protein 3)
- GJC2 (gap junction protein gamma 2)
- TFG (trafficking from ER to golgi regulator)
- BSCL2 (BSCL2 lipid droplet biogenesis associated, seipin)
- ABCA1 (ATP binding cassette subfamily A member 1)
- BICD2 (BICD cargo adaptor 2)
- SPTLC2 (serine palmitoyltransferase long chain base subunit 2)
- GARS1 (glycyl-tRNA synthetase 1)
- PNP (purine nucleoside phosphorylase)
- ACVR1B (activin A receptor type 1B)
- SEMA5A (semaphorin 5A)
- MARS1 (methionyl-tRNA synthetase 1)
- MAK (male germ cell associated kinase)
- SBF1 (SET binding factor 1)
- PDC (phosducin)
- RRM2B (ribonucleotide reductase regulatory TP53 inducible subunit M2B)
- MPZ (myelin protein zero)
- MYC (MYC proto-oncogene, bHLH transcription factor)
- KIF1B (kinesin family member 1B)
